Organism: Homo sapiens
Source: DSigDB
Evidence: ChEMBL activity

Targets (6):
- CYP2D6 (cytochrome P450 family 2 subfamily D member 6 (gene/pseudogene)): AC50 7943.28 nM; Potency 7943.3 nM
- EHMT2 (euchromatic histone lysine methyltransferase 2): Potency 14125.4 nM
- GBA1 (glucosylceramidase beta 1): Potency 6309.6 nM; Potency 16343.3 nM
- HKDC1 (hexokinase domain containing 1): IC50 8990.0 nM
- HTT (huntingtin): Potency 14125.4 nM
- UBE2N (ubiquitin conjugating enzyme E2 N): IC50 2197.0 nM; IC50 3012.0 nM

Compound: chlorhexidine
